Charcot-Marie-Tooth disease type 4B2
Homo sapiens, Alliance of Genome Resources disease annotations

A Charcot-Marie-Tooth disease type 4 that has material basis in mutation in the SBF2 gene.

Identifier: DOID:0110190
Synonyms: Charcot-Marie-Tooth disease, demyelinating, type 4B2; Charcot-Marie-Tooth Disease Type 4B2, with Early-Onset Glaucoma; Charcot-Marie-Tooth Disease, With Focally Folded Myelin Sheaths, Autosomal Recessive, Type 4B2; Charcot-Marie-Tooth neuropathy type 4B2; Charcot-Marie-Tooth neuropathy type 4B2, with early-onset glaucoma; CMT4B2
Parent terms: is a Charcot-Marie-Tooth disease type 4; is a autosomal recessive disease; is a Early-Onset Glaucoma
Evidence codes: IAGP association of genotype and phenotype; IEA electronic annotation

Associated genes (1):
- SBF2 (SET binding factor 2): implicated, IAGP | implicated via orthology, IEA based on Sbf2 (Mmu)
